# peptide pheromone maturation

Organism: Caenorhabditis elegans
Source: Gene Ontology annotations
Aspect: biological process
Evidence codes: IBA biological aspect of ancestor

The generation of a mature, active peptide pheromone via processes unique to its processing and modification. An example of this process is found in Saccharomyces cerevisiae.

Genes annotated directly (1):
- fnta-1 (Protein farnesyltransferase/geranylgeranyltransferase type-1 subunit alpha): involved in, IBA

Identifier: GO:0007323
Synonyms: pheromone processing
Parent terms: is a protein maturation
